Gene list: WP_22Q11_2_COPY_NUMBER_VARIATION_SYNDROME
Species: Homo sapiens
Database: MSigDB 2026.2.Hs, WikiPathways
Description: 22q11 2 copy number variation syndrome
Exact source: WP4657

Members (124):
RANGAP1, ACTA2, TXNRD2, HIRIP3, MALT1, GP1BB, DGCR2, SLC7A4, GLUD1, MAG, RTL10, FGF8, SNAP29, DGCR5, RTN4R, KLHL22, PAK4, SREBF2, PRKN, ZNF74, CLDN1, CYP26A1, CBX5, RANBP1, SRF,
ASF1A, NCOR1, SERPIND1, THAP7, PI4KA, KPNB1, SLC25A1, DGCR6L, HDAC3, SREBF1, TBX1, PRODH, HES1, CCDC188, OAT, GSC2, POLR2A, BCL2, SNORA77B, TSKS, P2RX6, CUL3, HIRA, SEPTIN11, PLK1,
TSSK2, DGCR11, EMC10, RELN, GP9, C22orf39, TP53, DROSHA, FGFR1, CRKL, NKX2-5, CLDN3, SHH, ACTC1, TNPO1, VWF, GNB1L, RTN4, CDC42, DEPDC5, AIFM3, FOXC2, NPRL2, GP1BA, LINC00896,
SEPTIN8, FOXC1, GP5, GBX2, MED15, H4C1, SCARF2, CYP26B1, ALDH1A2, CDH15, COMT, ALDH4A1, RAF1, SLC2A4, UFD1, DRD2, SHOC2, ZDHHC8, RBX1, FGFR2, CLTCL1, BMAL1, RAN, MRPL40, TANGO2,
XPO1, CLDN5, LINC01637, PITX2, NPRL3, RORC, SEPTIN5, CYP26C1, ESS2, PAX3, FGF10, FAM230E, FOXA2, CDC45, PPP1CB, EGFR, LRRC74B, TRMT2A, CHRD, HAND2, LZTR1, ARVCF, DGCR8, RCC1
